Organism: Homo sapiens
Source: miEAA, GO Annotations indirect mature

microRNAs (26):
hsa-miR-103a-3p, hsa-miR-107, hsa-miR-10b-5p, hsa-miR-124-3p, hsa-miR-128-3p, hsa-miR-130a-3p, hsa-miR-135a-5p, hsa-miR-135b-5p, hsa-miR-137-3p, hsa-miR-145-5p, hsa-miR-152-3p, hsa-miR-15a-5p, hsa-miR-206, hsa-miR-25-3p, hsa-miR-29a-3p, hsa-miR-29c-3p, hsa-miR-30b-5p, hsa-miR-32-5p, hsa-miR-335-5p, hsa-miR-34a-5p, hsa-miR-367-3p, hsa-miR-375-3p, hsa-miR-624-3p, hsa-miR-663a, hsa-miR-7-5p,
hsa-miR-92a-3p

microRNA set: RNA polymerase II sequence-specific DNA-binding transcription factor recruiting activity (GO:0001010)
